Gene list: retinal cone
Species: Homo sapiens
Database: Harmonizome dataset TISSUES Text-mining Tissue Protein Expression Evidence Scores
Description: The other light-sensitive cell type of the retina, that, unlike retinal rods, is differentially sensitive to particular wavelengths of light, and is important for colour vision. There are three types of cones, each type sensitive to red, green or blue. Present in large numbers in the fovea. (BRENDA Tissue and Enzyme Source Ontology, BTO_0001036)
Set type: tissue
Association: protein-tissue associations from automated text-mining of biomedical literature
Measurement: association by text-mining

Genes (146):
RHO, NXNL1, EFHD1, GNAT2, SLC24A1, NR2E3, ARR3, RPE65, NRL, CRX, CNGA3, GUCY2D, CNGB3, GRK1, RBP3, PDE6C, CLUL1, GUCA1B, MATN3, OPN1MW, RHAG, ZBED4, OPN4, GUCA2A, GNAT1,
GUCY2C, NPR1, PDE6H, NOTCH1, ANAPC16, RP1L1, RCVRN, PHYHIP, KCNV2, NADSYN1, SDCCAG8, OPN1LW, OPN1MW2, RDH5, NMNAT3, PDC, IFT20, GNGT2, PDE6A, CDK10, SLC24A4, CELSR3, MNX1, IRX5, GTF2IRD1,
POU4F2, SLC24A3, PITPNB, AIPL1, NMNAT2, PITPNM1, CMC1, RLBP1, GNAZ, PITPNA, PARD3, PRPH2, CACNA2D4, NMNAT1, CD177, RTN1, EML1, LRAT, CACNA1F, IRX1, RORB, VSX1, GLB1, PAGE5, RXRG,
RIPK1, ELOVL4, GRB14, STRA6, RD3, CEP290, PDE6B, RPGR, GNB3, PPCS, MAF, ATOH7, USH1C, CNTF, PCDH15, NPHS1, ATXN7, ABCA4, NR2F1, ROM1, SUCLG2, PIAS3, BHLHE22, KIRREL1, HTR2A,
CALM3, CALM2, CALM1, CUL3, POU4F1, CDH23, SOX11, CNTLN, CSAD, HBG2, CALB1, NADK, SAG, SYNE1, GRB7, LHX2, TEK, SOX4, HSPB8, VSX2, FGF5, DHX9, EGFR, LAD1, MYO7A,
CALB2, EDN2, PAX6, AP1M2, PAX2, AP2M1, RDH8, PHYH, SPRY1, MYLK, NPTXR, STAB2, CXADR, SLC8A1, ATN1, ARRB2, CSF2RA, KCNJ10, ARPP21, SYP, EEF1A1P6
